distal myopathy 4
Mus musculus, Alliance of Genome Resources disease annotations

A distal myopathy that has material basis in heterozygous mutation in FLNC on 7q32.

Identifier: DOID:0111190
Synonyms: distal ABD-filaminopathy; distal muscular dystrophy 4; distal myopathy with posterior leg and anterior hand involvement; MPD4; WILLIAMS DISTAL MYOPATHY
Parent terms: is a distal myopathy
Evidence codes: IEA electronic annotation

Associated genes (3):
- Flnb (filamin, beta): implicated via orthology, IEA based on cher (Dme)
- Flna (filamin, alpha): implicated via orthology, IEA based on cher (Dme)
- Flnc (filamin C, gamma): implicated via orthology, IEA based on FLNC (Hsa), cher (Dme)
